# FBXL7 Down-Regulates AURKA During Mitotic Entry And In Early Mitosis R-HSA-8854050

Organism: Homo sapiens
Source: Enrichr library Reactome 2022
Set type: genes taking part in a curated pathway
Resource: https://reactome.org/download-data

Genes (54):
- PSMB1 (proteasome 20S subunit beta 1)
- PSMC2 (proteasome 26S subunit, ATPase 2)
- PSMB8 (proteasome 20S subunit beta 8)
- PSMD14 (proteasome 26S subunit, non-ATPase 14)
- UBC (ubiquitin C)
- PSMD9 (proteasome 26S subunit, non-ATPase 9)
- PSMB10 (proteasome 20S subunit beta 10)
- PSMB11 (proteasome subunit beta 11)
- UBB (ubiquitin B)
- PSME1 (proteasome activator subunit 1)
- PSMA8 (proteasome 20S subunit alpha 8)
- FBXL18 (F-box and leucine rich repeat protein 18)
- PSMB3 (proteasome 20S subunit beta 3)
- PSMA5 (proteasome 20S subunit alpha 5)
- AURKA (aurora kinase A)
- PSMC4 (proteasome 26S subunit, ATPase 4)
- RBX1 (ring-box 1)
- PSMA7 (proteasome 20S subunit alpha 7)
- PSMB7 (proteasome 20S subunit beta 7)
- PSME3 (proteasome activator subunit 3)
- PSMD2 (proteasome 26S subunit ubiquitin receptor, non-ATPase 2)
- PSMD11 (proteasome 26S subunit, non-ATPase 11)
- PSMD6 (proteasome 26S subunit, non-ATPase 6)
- PSMA3 (proteasome 20S subunit alpha 3)
- PSMA1 (proteasome 20S subunit alpha 1)
- PSMC3 (proteasome 26S subunit, ATPase 3)
- PSMD3 (proteasome 26S subunit, non-ATPase 3)
- PSMB5 (proteasome 20S subunit beta 5)
- PSMC1 (proteasome 26S subunit, ATPase 1)
- CUL1 (cullin 1)
- PSMD4 (proteasome 26S subunit ubiquitin receptor, non-ATPase 4)
- PSMD12 (proteasome 26S subunit, non-ATPase 12)
- SKP1 (S-phase kinase associated protein 1)
- FBXL7 (F-box and leucine rich repeat protein 7)
- SEM1 (SEM1 26S proteasome subunit)
- RPS27A (ribosomal protein S27a)
- PSMA6 (proteasome 20S subunit alpha 6)
- PSMF1 (proteasome inhibitor subunit 1)
- PSMC5 (proteasome 26S subunit, ATPase 5)
- PSMD8 (proteasome 26S subunit, non-ATPase 8)
- PSME4 (proteasome activator subunit 4)
- PSMA2 (proteasome 20S subunit alpha 2)
- PSMA4 (proteasome 20S subunit alpha 4)
- PSMB9 (proteasome 20S subunit beta 9)
- PSMD5 (proteasome 26S subunit, non-ATPase 5)
- PSMD7 (proteasome 26S subunit, non-ATPase 7)
- PSME2 (proteasome activator subunit 2)
- UBA52 (ubiquitin A-52 residue ribosomal protein fusion product 1)
- PSMB4 (proteasome 20S subunit beta 4)
- PSMB6 (proteasome 20S subunit beta 6)
- PSMD13 (proteasome 26S subunit, non-ATPase 13)
- PSMC6 (proteasome 26S subunit, ATPase 6)
- PSMD10 (proteasome 26S subunit, non-ATPase 10)
- PSMB2 (proteasome 20S subunit beta 2)
